Organism: Xenopus tropicalis
Source: Gene Ontology annotations
Aspect: cellular component
Evidence codes: IBA biological aspect of ancestor

Genes annotated directly (2):
- ccnb1: part of, IBA
- ccnb1.2: part of, IBA

GO term: cyclin B1-CDK1 complex
A protein complex consisting of cyclin B1 and cyclin-dependent kinase 1 (CDK1). Cyclins are characterized by periodicity in protein abundance throughout the cell cycle. Cyclin-dependent kinases represent a family of serine/threonine protein kinases that become active upon binding to a cyclin regulatory partner.
Identifier: GO:0097125
Parent terms: is a cyclin-dependent protein kinase holoenzyme complex
